Organism: Homo sapiens
Source: Harmonizome dataset DISEASES Text-mining Gene-Disease Association Evidence Scores
Set type: disease
Association: gene-disease associations from automated text-mining of biomedical literature
Measurement: association by text-mining

Genes (39):
NRARP, CDH1, FUT3, ERBB2, ESR1, PGR, SERPINB3, MUC1, CCN6, ST3GAL4, ALK, SULT1E1, HEY1, PROM1, MARK2, RHOB, HES5, NOTCH3, TP53, NOTCH4, ANKRD11, PBX1, CYP19A1, MET, HSP90B1,
PIP, SELE, MMP12, CTSC, EPCAM, NANOG, MNX1, CD24, SOX2, CDX2, EGFR, IGHV3-30, MAPK14, KRT19

Gene set: inflammatory breast carcinoma
